Organism: Homo sapiens
Source: miEAA, GO Annotations indirect mature

microRNAs (31):
hsa-miR-6867-5p, hsa-miR-331-3p, hsa-miR-155-5p, hsa-miR-6851-5p, hsa-miR-455-3p, hsa-miR-499b-3p, hsa-miR-574-5p, hsa-miR-218-5p, hsa-miR-6499-3p, hsa-miR-99a-5p, hsa-miR-377-5p, hsa-miR-146b-3p, hsa-miR-30a-5p, hsa-miR-223-5p, hsa-miR-6516-5p, hsa-miR-877-3p, hsa-miR-324-5p, hsa-miR-5011-5p, hsa-miR-190a-3p, hsa-miR-6779-3p, hsa-miR-3689d, hsa-miR-6807-5p, hsa-miR-6086, hsa-miR-499a-3p, hsa-miR-101-3p,
hsa-miR-26b-5p, hsa-miR-7847-3p, hsa-miR-100-5p, hsa-miR-92a-3p, hsa-miR-1277-5p, hsa-miR-16-5p

microRNA set: arginyl-tRNA aminoacylation (GO:0006420)
